# positive regulation of very-low-density lipoprotein particle clearance

Organism: Homo sapiens
Source: Gene Ontology annotations
Aspect: biological process
Evidence codes: ISS sequence or structural similarity

Any process that increases the frequency, rate or extent of very-low-density lipoprotein particle clearance.

Genes annotated directly (1):
- MIR379 (microRNA 379): involved in, ISS (occurs in liver) PMID:25510864

Identifier: GO:0110119
Parent terms: is a regulation of very-low-density lipoprotein particle clearance; is a positive regulation of lipoprotein particle clearance
Regulates: positively regulates very-low-density lipoprotein particle clearance
